cyclic-GMP-AMP hydrolase activity
Mus musculus, Gene Ontology annotations

Catalysis of the reaction: cyclic GMP-AMP + 2 H2O = AMP + GMP.

Identifier: GO:0106177
Parent terms: is a hydrolase activity, acting on acid anhydrides, in phosphorus-containing anhydrides
Aspect: molecular function
Evidence codes: IBA biological aspect of ancestor; IDA direct assay; IEA electronic annotation; IMP mutant phenotype; ISO sequence orthology

Genes annotated directly (2):
- Enpp1 (ectonucleotide pyrophosphatase/phosphodiesterase 1): enables, IMP PMID:25344812; IDA PMID:30356045; IBA; IEA; 1 more
- Enpp3 (ectonucleotide pyrophosphatase/phosphodiesterase 3): enables, IDA PMID:38749434; IEA; ISO
